Plasma cell, Skin, Squamous Cell Carcinoma
Homo sapiens, CellMarker 2.0

Cell Ontology: CL:0000786
Papers: Multimodal Analysis of Composition and Spatial Architecture in Human Squamous Cell Carcinoma. Cell 2020 (PMID 32579974)
Tissue: Skin
Condition: Squamous Cell Carcinoma

Marker genes (4):
- CD79A (CD79a molecule): experiment (PMID 32579974)
- IGLL5 (immunoglobulin lambda like polypeptide 5): experiment (PMID 32579974)
- JCHAIN (joining chain of multimeric IgA and IgM): reported as IGJ; experiment (PMID 32579974)
- MS4A1 (membrane spanning 4-domains A1): experiment (PMID 32579974)
